Phenotype: protein/peptide modification: delayed (glutathione)
Species: Saccharomyces cerevisiae S288C
Database: Saccharomyces Genome Database phenotype annotations
Parent terms: is a protein/peptide modification: delayed

Genes whose perturbation gives this phenotype (1):
- OPT1 (oligopeptide transporter OPT1): overexpression, classical genetics, subtoxic concentrations (20uM) delay and toxic concentrations (50 uM) block maturation PMID:21478822
